urinary system (part 1 of 2)
Xenopus laevis, Alliance of Genome Resources curated wild-type expression

Anatomical system that has as its parts the organs concerned with the production and excretion of urine.

Identifier: XAO:0000143
Parent terms: is a anatomical system; part of urogenital system

Genes expressed here (605):
- aadat.S: (NF stage 33 and 34, RNA in situ) PMID:15893974
- abcf2.L: (NF stage 26 to 28, RNA in situ) PMID:15223337; (NF stage 31 to 39, RNA in situ) PMID:15223337
- abl2.L (ABL proto-oncogene 2, non-receptor tyrosine kinase L homeolog): (NF stage 28, RNA in situ) PMID:22305799
- actg1.L: (NF stage 33 and 34, RNA in situ) PMID:7848827
- adam19.S: (NF stage 35 and 36, RNA in situ) PMID:19027850; (NF stage 22 to 44, RNA in situ) PMID:19027850
- adamts1.L: (NF stage 31, RNA in situ) PMID:16690049
- adamts9.L: (NF stage 35 and 36 to 37/38, RNA in situ) PMID:29935379
- adgra2.L: (NF stage 33 and 34, RNA in situ) PMID:29462671
- adh1b.L (alcohol dehydrogenase 1B (class I), beta polypeptide L homeolog): (NF stage 35 and 36, RNA in situ) PMID:9825862
- adprh.L: (NF stage 33 and 34, RNA in situ) PMID:32726316
- ahr.L: (adult frog stage, RNA in situ) PMID:12893265
- aifm2.S: (NF stage 33 and 34 to 37/38, RNA in situ) PMID:15254896
- akirin2.L: (NF stage 33 and 34, RNA in situ) PMID:28193841; (NF stage 29 and 30, RNA in situ) PMID:28193841
- alcam.L: (NF stage 23, RNA in situ) PMID:18598690; (NF stage 29 and 30, RNA in situ) PMID:18598690; 1 more
- aldh1a1.L: (NF stage 28, RNA in situ) PMID:20969978; (NF stage 29 and 30, RNA in situ) PMID:20969978; 1 more
- aldh1a2.L: (NF stage 35 and 36, RNA in situ) PMID:11231062; (NF stage 35 and 36, RNA in situ) PMID:24045938; 5 more
- aldoa.S: (NF stage 37 and 38, RNA in situ) PMID:11287212; (NF stage 35 and 36, RNA in situ) PMID:11287212
- aldob.S: (NF stage 35 and 36, RNA in situ) PMID:11287212; (NF stage 37 and 38, RNA in situ) PMID:11287212
- aldoc.L: (NF stage 35 and 36, RNA in situ) PMID:11287212
- ammecr1.L: (NF stage 29 and 30, RNA in situ) PMID:15893974
- angptl4.L: (NF stage 29 and 30, RNA in situ) PMID:29017031
- ano2.L: (adult frog stage, RNA in situ) PMID:21521635
- anxa4.L: (NF stage 40, RNA in situ) PMID:11923205; (NF stage 35 and 36, RNA in situ) PMID:11923205
- apln.L: (NF stage 32, RNA in situ) PMID:16750822
- aplnr.L: (NF stage 33 and 34, RNA in situ) PMID:10535314; (NF stage 33 and 34, RNA in situ) PMID:10603345; 3 more
- appl1.L: (NF stage 35 and 36, RNA in situ) PMID:20568240; (NF stage 32, RNA in situ) PMID:20568240
- aqp10.L: (adult frog stage, RNA in situ) PMID:12192003
- arid3a.L: (NF stage 31, RNA in situ) PMID:30616715
- arid5b.S: (NF stage 31 to 35/36, RNA in situ) PMID:25354457; (NF stage 31, RNA in situ) PMID:25354457
- arl8b.L: (NF stage 29 and 30, RNA in situ) PMID:20503379
- arnt.S: (NF stage 35 and 36, RNA in situ) PMID:11578881
- arrb2.L: (NF stage 33 and 34, RNA in situ) PMID:25403746
- asxl3.L: (NF stage 35 and 36, RNA in situ) PMID:32132929
- atf4.L: (NF stage 31, RNA in situ) PMID:22006799; (NF stage 33 and 34, RNA in situ) PMID:22006799
- atp1a1.L: (NF stage 28, RNA in situ) PMID:30863317; (NF stage 29 and 30 to 35/36, RNA in situ) PMID:15923149; 9 more
- atp1a1.S: (NF stage 28 to 37/38, RNA in situ) PMID:18226983
- atp1b1.L: (NF stage 37 and 38, RNA in situ) PMID:26934292; (NF stage 25 to 39, RNA in situ) PMID:11686233; 6 more
- atp1b1.S: (NF stage 33 and 34 to 35/36, RNA in situ) PMID:25446030; (NF stage 32, RNA in situ) PMID:22832275; 8 more
- atp2a2.S: (NF stage 26 to 37/38, RNA in situ) PMID:21074636
- atp5if1.L (ATP synthase inhibitory factor subunit 1 L homeolog): (NF stage 37 and 38, RNA in situ) PMID:12204251
- atrx.L: (NF stage 29 and 30, RNA in situ) PMID:14729263; (NF stage 28 to 35/36, RNA in situ) PMID:14729263
- aurka.L: (NF stage 35 and 36 to 37/38, RNA in situ) PMID:24155242
- banf2.L: (NF stage 28, RNA in situ) PMID:19167377
- baz2b.S: (NF stage 35 and 36, RNA in situ) PMID:22826267; (NF stage 31, RNA in situ) PMID:22826267
- bcar1.L: (NF stage 33 and 34, RNA in situ) PMID:26631802
- bcar3.L: (NF stage 33 and 34, RNA in situ) PMID:26631802
- best2.L: (NF stage 29 and 30, RNA in situ) PMID:19406105
- bicc1.L: (NF stage 37 and 38, RNA in situ) PMID:17521625
- bicc1.S: (NF stage 37 and 38, RNA in situ) PMID:17521625; (NF stage 29 and 30, RNA in situ) PMID:10769230
- bmal1.S: (NF stage 32, RNA in situ) PMID:18716681; (NF stage 28, RNA in situ) PMID:18716681
- bmp2.L: (NF stage 33 and 34 to 35/36, RNA in situ) PMID:28584091
- bmp4.L: (NF stage 33 and 34 to 35/36, RNA in situ) PMID:28584091; (NF stage 33 and 34 to 35/36, RNA in situ) PMID:25156440
- bmp6.L: (NF stage 37 and 38 to 39, RNA in situ) PMID:28584091; (NF stage 33 and 34 to 35/36, RNA in situ) PMID:28584091
- bmp7.L: (NF stage 35 and 36, RNA in situ) PMID:27320915; (NF stage 32, RNA in situ) PMID:18715948
- bmpr1a.S: (NF stage 28 to 29/30, RNA in situ) PMID:17294367
- bsg.L: (NF stage 39, RNA in situ) PMID:25127994; (NF stage 28, RNA in situ) PMID:25127994
- btaf1.L: (NF stage 29 and 30, RNA in situ) PMID:14729263
- btg2.S (BTG family member 2 S homeolog): (NF stage 10.5 to 28, RNA in situ) PMID:16179070
- btg4.L: (tailbud stage, RNA in situ) PMID:16278889; (NF stage 22 to 44, RNA in situ) PMID:16278889
- ca2.L: (NF stage 39, RNA in situ) PMID:15712278; (NF stage 37 and 38 to 39, RNA in situ) PMID:15712278; 2 more
- cab39.L: (NF stage 29 and 30, RNA in situ) PMID:20503379
- calb1.L: (NF stage 35 and 36, RNA in situ) PMID:18492243
- cap1.L: (NF stage 35 and 36 to 37/38, RNA in situ) PMID:11960715
- casz1.L: (NF stage 29 and 30 to 40, RNA in situ) PMID:18410736; (NF stage 32, RNA in situ) PMID:18410736
- cat.2.L: (NF stage 40, RNA in situ) PMID:25127994; (NF stage 39, RNA in situ) PMID:25127994
- cby1.S: (NF stage 28, RNA in situ) PMID:25220153
- ccdc50.L: (NF stage 35 and 36, RNA in situ) PMID:15254896
- ccdc9.L: (NF stage 28, RNA in situ) PMID:36229431
- ccnd2.L: (NF stage 24, RNA in situ) PMID:12711547
- cdca7l.S: (NF stage 24 to 33/34, RNA in situ) PMID:25403746
- cdh16.L (cadherin 16 L homeolog): (NF stage 39, RNA in situ) PMID:19906860; (NF stage 40, RNA in situ) PMID:19906860
- cdh2.L: (NF stage 32, RNA in situ) PMID:21526205
- cdknx.L (cyclin-dependent kinase inhibitor xic1 L homeolog): (NF stage 27, RNA in situ) PMID:20539739; (NF stage 32, RNA in situ) PMID:20539739
- cdx4.L: (NF stage 32, RNA in situ) PMID:21526205
- cebpa.L: (NF stage 55 to 58, RNA in situ) PMID:1525039
- celsr1.S: (NF stage 35 and 36, RNA in situ) PMID:22028899
- cfap144.L: (NF stage 33 and 34, RNA in situ) PMID:30279523
- cfap157.L: (NF stage 35 and 36, RNA in situ) PMID:27965440
- cfap206.L: (NF stage 29 and 30, RNA in situ) PMID:32376681
- cfap43.L: (NF stage 24, RNA in situ) PMID:31884020; (NF stage 33 and 34, RNA in situ) PMID:31884020
- cfi.L (complement factor I L homeolog): (NF stage 28, RNA in situ) PMID:18956346; (NF stage 26, RNA in situ) PMID:18956346
- cimap1a.L: (NF stage 33 and 34, RNA in situ) PMID:19793883; (NF stage 33 and 34 to 35/36, RNA in situ) PMID:25446030; 1 more
- cirbp.L: (NF stage 32 to 35/36, RNA in situ) PMID:9602141; (NF stage 28, RNA in situ) PMID:9602141; 1 more
- ckb.L: (NF stage 41, RNA in situ) PMID:19598125
- clcn5.L: (NF stage 1 to 66, RNA in situ) PMID:9357761
- clcnkb.L: (NF stage 35 and 36, RNA in situ) PMID:16574097; (NF stage 35 and 36, RNA in situ) PMID:30578761; 17 more
- cldn1.S: (NF stage 29 and 30, RNA in situ) PMID:20576541
- cldn14.L: (NF stage 35 and 36, RNA in situ) PMID:18492243
- cldn19.S: (NF stage 33 and 34 to 35/36, RNA in situ) PMID:25446030; (NF stage 35 and 36, RNA in situ) PMID:18492243
- clock.L (clock circadian regulator L homeolog): (NF stage 37 and 38, RNA in situ) PMID:25238599
- cltrn.L: (NF stage 28, RNA in situ) PMID:18226983; (NF stage 29 and 30 to 39, RNA in situ) PMID:18226983; 2 more
- cndp2.S: (NF stage 32, RNA in situ) PMID:12711541
- cnfn.L: (NF stage 24 to 33/34, RNA in situ) PMID:25403746
- col18a1.L: (NF stage 37 and 38, RNA in situ) PMID:12175494; (NF stage 29 and 30, RNA in situ) PMID:12175494; 1 more
- cops2.L: (NF stage 29 and 30, RNA in situ) PMID:18472403
- cox4i1.L: (NF stage 32, RNA in situ) PMID:30311321
- crabp2.L: (NF stage 33 and 34, RNA in situ) PMID:20969978; (NF stage 29 and 30, RNA in situ) PMID:20969978
- crip1.S: (NF stage 37 and 38, RNA in situ) PMID:26154325
- crip2.S: (NF stage 33 and 34, RNA in situ) PMID:26154325
- crk.L: (NF stage 26 to 32, RNA in situ) PMID:28634230
- cry1.L: (NF stage 35 and 36 to 37/38, RNA in situ) PMID:25238599; (NF stage 35 and 36, RNA in situ) PMID:25238599
- cry2.S: (NF stage 35 and 36 to 37/38, RNA in situ) PMID:25238599
- csk.S: (NF stage 28, RNA in situ) PMID:19123139
- ctbp2l.S: (NF stage 31, RNA in situ) PMID:17442301
- ctdnep1.L: (NF stage 33 and 34, RNA in situ) PMID:12083771
- ctdsp2.L: (NF stage 32, RNA in situ) PMID:11784023
- ctnnd1.L: (NF stage 29 and 30, RNA in situ) PMID:15292404; (NF stage 22 to 44, RNA in situ) PMID:15292404
- cxadr.L: (NF stage 31, RNA in situ) PMID:19334276
- cycs.S: (NF stage 29 and 30, RNA in situ) PMID:9831640
- cyp26a1.L: (NF stage 35 and 36, RNA in situ) PMID:24045938; (NF stage 35 and 36, RNA in situ) PMID:18956319
- dab2.L: (NF stage 33 and 34 to 35/36, RNA in situ) PMID:19383939; (NF stage 33 and 34, RNA in situ) PMID:17176484; 2 more
- dag1.L: (NF stage 33 and 34, RNA in situ) PMID:14516660; (NF stage 28, RNA in situ) PMID:18377887; 5 more
- dazap1.S: (NF stage 32, RNA in situ) PMID:19555680; (NF stage 44, RNA in situ) PMID:19555680
- dazap2.S (DAZ associated protein 2 S homeolog): (NF stage 32, RNA in situ) PMID:19555680; (NF stage 44, RNA in situ) PMID:19555680
- dctn1.L: (NF stage 29 and 30, RNA in situ) PMID:22507908
- dhrs3.L (dehydrogenase/reductase (SDR family) member 3 L homeolog): (NF stage 35 and 36, RNA in situ) PMID:20563993; (NF stage 35 and 36, RNA in situ) PMID:24045938; 1 more
- dkk1.L: (NF stage 35 and 36, RNA in situ) PMID:22791896
- dkk1.S: (NF stage 32, RNA in situ) PMID:10495270
- dll1.L: (NF stage 28, RNA in situ) PMID:19793883; (NF stage 28, RNA in situ) PMID:16574097; 4 more
- dlst.S: (NF stage 40, RNA in situ) PMID:15763213
- dnaaf8.L: (NF stage 35 and 36, RNA in situ) PMID:33263282
- dnah5.L: (NF stage 33 and 34, RNA in situ) PMID:19450574
- dnah9.S: (NF stage 33 and 34, RNA in situ) PMID:19450574; (NF stage 35 and 36, RNA in situ) PMID:17521625
- dnajb11.L: (NF stage 28, RNA in situ) PMID:16172975
- dnmbp.L: (NF stage 29 and 30, RNA in situ) PMID:30863317; (NF stage 37 and 38, RNA in situ) PMID:30863317; 2 more
- dnmbp.S: (NF stage 26 to 37/38, RNA in situ) PMID:30863317; (NF stage 26, RNA in situ) PMID:30863317; 2 more
- dock1.L: (NF stage 42, RNA in situ) PMID:25516973; (NF stage 32, RNA in situ) PMID:25516973
- drg1.L: (NF stage 32, RNA in situ) PMID:14644502; (NF stage 32, RNA in situ) PMID:15676025
- drg2.S: (NF stage 32, RNA in situ) PMID:14644502
- dvl1.L: (NF stage 25, RNA in situ) PMID:22028899
- dvl2.L: (NF stage 35 and 36, RNA in situ) PMID:22028899; (NF stage 32, RNA in situ) PMID:21896182
- dyrk1a.L: (NF stage 35 and 36 to 40, RNA in situ) PMID:31263215; (NF stage 29 and 30 to 31, RNA in situ) PMID:31263215
- e4f1.L (E4F transcription factor 1 L homeolog): (NF stage 28, RNA in situ) PMID:18418350
- edn2.L: (NF stage 33 and 34, RNA in situ) PMID:27677704
- ednra.L: (NF stage 33 and 34, RNA in situ) PMID:27677704; (NF stage 37 and 38, RNA in situ) PMID:27677704
- ednra.S (endothelin receptor type A S homeolog): (NF stage 35 and 36, RNA in situ) PMID:27677704
- efhc1.L: (NF stage 32, RNA in situ) PMID:26783883
- efnb1.L: (NF stage 22 to 39, RNA in situ) PMID:12915320
- egln1.S: (NF stage 32 to 35/36, RNA in situ) PMID:22645445
- egln2.L: (NF stage 35 and 36, RNA in situ) PMID:22645445
- egln3.L: (NF stage 32 to 35/36, RNA in situ) PMID:22645445
- eif5b.L: (NF stage 32, RNA in situ) PMID:21069826; (NF stage 33 and 34, RNA in situ) PMID:21069826
- elk4.S: (NF stage 35 and 36, RNA in situ) PMID:11731264
- elmo1.L: (NF stage 42, RNA in situ) PMID:25516973
- elmo2.L: (NF stage 42, RNA in situ) PMID:25516973; (NF stage 32, RNA in situ) PMID:25516973
- elovl7.L: (NF stage 29 and 30, RNA in situ) PMID:15763213
- emx1.S: (NF stage 29 and 30, RNA in situ) PMID:12403713; (NF stage 45 to 66, RNA in situ) PMID:19836367; 1 more
- emx2.L: (NF stage 26, RNA in situ) PMID:27820600
- enc1.2.L: (NF stage 24 to 32, RNA in situ) PMID:12972004
- enox1.S: (NF stage 32, RNA in situ) PMID:21526205
- enpp1.L: (NF stage 41, RNA in situ) PMID:19598106
- enpp2.L: (NF stage 26, RNA in situ) PMID:19598106; (NF stage 37 and 38, RNA in situ) PMID:19598106
- enpp4.L: (NF stage 32, RNA in situ) PMID:19598106; (NF stage 41, RNA in situ) PMID:19598106; 1 more
- enpp6.L: (NF stage 37 and 38, RNA in situ) PMID:19598106
- entpd5.L: (NF stage 29 and 30 to 66, RNA in situ) PMID:16380227
- epb41l4a.S: (NF stage 3 (4-cell) to 35/36, RNA in situ) PMID:21556855
- epha4.L: (NF stage 29 and 30 to 35/36, RNA in situ) PMID:27993984; (NF stage 37 and 38, RNA in situ) PMID:27993984
- epha4.S: (NF stage 24, RNA in situ) PMID:16574097; (NF stage 33 and 34, RNA in situ) PMID:22691402; 1 more
- ephb3.L: (NF stage 33 and 34, RNA in situ) PMID:10603345
- ephb4.L: (NF stage 33 and 34 to 35/36, RNA in situ) PMID:10603345; (NF stage 33 and 34, RNA in situ) PMID:17176484; 1 more
- eps15l1.S: (NF stage 35 and 36, RNA in situ) PMID:22724065
- ern1.S: (NF stage 26, RNA in situ) PMID:18191552; (NF stage 31, RNA in situ) PMID:18191552
- ets1.S: (NF stage 29 and 30, RNA in situ) PMID:9303349
- ets2.S: (NF stage 37 and 38, RNA in situ) PMID:9303349; (NF stage 56 to 62, RNA in situ) PMID:9303349; 1 more
- etv1.S: (NF stage 35 and 36, RNA in situ) PMID:10096063; (NF stage 33 and 34, RNA in situ) PMID:10096064
- etv2.L: (NF stage 33 and 34 to 37/38, RNA in situ) PMID:21069823
- eya2.S: (NF stage 35 and 36, RNA in situ) PMID:21089078
- ezr.L: (NF stage 32, RNA in situ) PMID:25516973
- f2.L: (NF stage 29 and 30, RNA in situ) PMID:15763213
- fam222b.S: (NF stage 32, RNA in situ) PMID:24155242; (NF stage 35 and 36 to 37/38, RNA in situ) PMID:24155242
- fam89a.L (family with sequence similarity 89 member A L homeolog): (NF stage 24 to 33/34, RNA in situ) PMID:25403746
- fat1.L (FAT atypical cadherin 1 L homeolog): (NF stage 33 and 34, RNA in situ) PMID:24801179
- fbxo9.L: (NF stage 29 and 30, RNA in situ) PMID:26327321
- fermt1.S (FERM domain containing kindlin 1 S homeolog): (NF stage 35 and 36, RNA in situ) PMID:21761481
- fgf8.L: (NF stage 29 and 30, RNA in situ) PMID:12128218; (NF stage 26 to 29/30, RNA in situ) PMID:15254904; 1 more
- fgfr1.L: (NF stage 29 and 30, RNA in situ) PMID:7655077
- fgfr1.S (fibroblast growth factor receptor 1 S homeolog): (NF stage 29 and 30, RNA in situ) PMID:11836786; (NF stage 33 and 34 to 35/36, RNA in situ) PMID:25156440
- fgfr2.L: (NF stage 33 and 34 to 35/36, RNA in situ) PMID:25156440
- fgfr4.S: (NF stage 29 and 30, RNA in situ) PMID:7655077
- fmr1.L: (NF stage 33 and 34, RNA in situ) PMID:20197067
- foxa1.L: (NF stage 35 and 36, RNA in situ) PMID:8735935
- foxc1.L: (NF stage 29 and 30 to 31, RNA in situ) PMID:19660447; (NF stage 11 to 35/36, RNA in situ) PMID:15656969
- foxc1.S: (NF stage 32, RNA in situ) PMID:9767159; (NF stage 28 to 29/30, RNA in situ) PMID:9767159; 1 more
- foxc2.L: (NF stage 35 and 36, RNA in situ) PMID:20431116; (NF stage 32, RNA in situ) PMID:8735935
- foxc2.S: (NF stage 35 and 36, RNA in situ) PMID:20431116
- foxf1.L: (NF stage 31, RNA in situ) PMID:10525191; (NF stage 37 and 38, RNA in situ) PMID:22988910; 1 more
- foxf1.S: (NF stage 40, RNA in situ) PMID:11291856
- foxj1.L: (NF stage 21 to 32, RNA in situ) PMID:24899310; (NF stage 33 and 34, RNA in situ) PMID:31884020; 3 more
- foxj1.S: (NF stage 32, RNA in situ) PMID:24899310; (NF stage 35 and 36, RNA in situ) PMID:17521625
- foxk2.L: (NF stage 5 (16-cell) to 35/36, RNA in situ) PMID:14986136
- foxn4.S: (NF stage 31, RNA in situ) PMID:17110173; (NF stage 29 and 30, RNA in situ) PMID:16525939
- foxo1.L: (NF stage 35 and 36, RNA in situ) PMID:15567714; (NF stage 2 (2-cell) to 35/36, RNA in situ) PMID:15567714
- foxo4.L: (NF stage 35 and 36, RNA in situ) PMID:19895805
- frg1.L: (NF stage 37 and 38, RNA in situ) PMID:19097195
- frs3.S: (NF stage 35 and 36, RNA in situ) PMID:25446028
- fry.L: (NF stage 35 and 36, RNA in situ) PMID:30375416; (NF stage 29 and 30, RNA in situ) PMID:30375416
- frzb2.L: (NF stage 22 to 44, RNA in situ) PMID:10960792; (NF stage 28, RNA in situ) PMID:10960783
- fst.L: (NF stage 32, RNA in situ) PMID:21526205; (NF stage 33 and 34, RNA in situ) PMID:15893974
- fubp1.L: (NF stage 33 and 34, RNA in situ) PMID:12403722; (NF stage 24 to 27, RNA in situ) PMID:16527256
- furin.L (furin, paired basic amino acid cleaving enzyme L homeolog): (NF stage 28 to 32, RNA in situ) PMID:15844195
- fxyd2.L: (NF stage 35 and 36, RNA in situ) PMID:33593823
- fxyd2.S: (NF stage 37 and 38, RNA in situ) PMID:11686233; (NF stage 37 and 38, RNA in situ) PMID:17875669; 2 more
- fzd6.S: (NF stage 35 and 36, RNA in situ) PMID:22028899
- fzd7.L: (NF stage 25, RNA in situ) PMID:10446283; (NF stage 25, RNA in situ) PMID:22028899; 6 more
- fzd8.L: (NF stage 25, RNA in situ) PMID:22028899; (NF stage 35 and 36, RNA in situ) PMID:22028899
- gadd45a.S: (NF stage 32, RNA in situ) PMID:21854844
- gadd45g.L: (NF stage 32, RNA in situ) PMID:21854844
- galnt11.S: (NF stage 39, RNA in situ) PMID:22275214
- gask1b.S: (NF stage 33 and 34, RNA in situ) PMID:18956345; (NF stage 25, RNA in situ) PMID:18956345
- gata3.L: (NF stage 33 and 34 to 37/38, RNA in situ) PMID:21059920; (NF stage 37 and 38, RNA in situ) PMID:17412318
- gata3.S (GATA binding protein 3 S homeolog): (NF stage 43, RNA in situ) PMID:11030622; (NF stage 35 and 36, RNA in situ) PMID:17521625; 5 more
- gda.L (guanine deaminase L homeolog): (NF stage 47 to 48, RNA in situ) PMID:30682232; (NF stage 41 to 45, RNA in situ) PMID:30682232; 1 more
- gdf6.L: (NF stage 37 and 38, RNA in situ) PMID:32737436
- gdnf.L: (NF stage 24 to 33/34, RNA in situ) PMID:17049928; (NF stage 33 and 34, RNA in situ) PMID:17049928; 1 more
- gins1.S: (NF stage 33 and 34, RNA in situ) PMID:15533822
- gins2.L: (NF stage 33 and 34, RNA in situ) PMID:15533822; (NF stage 31 to 37/38, RNA in situ) PMID:15533822
- gipc2.S: (NF stage 33 and 34, RNA in situ) PMID:16914488
- gjb1.L: (NF stage 31, RNA in situ) PMID:10974676; (NF stage 26, RNA in situ) PMID:10974676
- gjb2.L: (NF stage 33 and 34, RNA in situ) PMID:16950205; (tailbud stage, RNA in situ) PMID:16950205
- gli2.L: (NF stage 35 and 36, RNA in situ) PMID:27320915
- gli3.L: (NF stage 35 and 36, RNA in situ) PMID:27320915
- gna11.S: (NF stage 35 and 36, RNA in situ) PMID:29530879
- gna13.S: (NF stage 35 and 36, RNA in situ) PMID:29530879
- gna14.S: (NF stage 35 and 36, RNA in situ) PMID:29530879
- gna15.L: (NF stage 35 and 36, RNA in situ) PMID:29530879
- gnai1.S: (NF stage 35 and 36, RNA in situ) PMID:29530879
- gnai2.S: (NF stage 35 and 36, RNA in situ) PMID:29530879
- gnai3.S: (NF stage 35 and 36, RNA in situ) PMID:29530879
- gnal.S: (NF stage 35 and 36, RNA in situ) PMID:29530879
- gnaq.L: (NF stage 35 and 36, RNA in situ) PMID:29530879
- gnas.S: (NF stage 35 and 36, RNA in situ) PMID:29530879
- gnat1.L: (NF stage 35 and 36, RNA in situ) PMID:29530879
- gnaz.L: (NF stage 35 and 36, RNA in situ) PMID:29530879
- gnb1.S: (NF stage 35 and 36, RNA in situ) PMID:29530879
- gnb5.L: (NF stage 35 and 36, RNA in situ) PMID:29530879
- gnpat.S: (NF stage 33 and 34, RNA in situ) PMID:22564474; (NF stage 37 and 38, RNA in situ) PMID:22564474
- golga2.L: (NF stage 10 to 33/34, RNA in situ) PMID:30171710
- golm1.L: (NF stage 35 and 36, RNA in situ) PMID:22719994; (NF stage 39, RNA in situ) PMID:22719994; 3 more
- got1.S (glutamic-oxaloacetic transaminase 1 homeolog): (NF stage 23, RNA in situ) PMID:19598125; (NF stage 29 and 30, RNA in situ) PMID:19598125; 2 more
- gpam.S: (NF stage 35 and 36, RNA in situ) PMID:22564474; (NF stage 37 and 38, RNA in situ) PMID:22564474; 3 more
- gpat3.L: (NF stage 33 and 34, RNA in situ) PMID:22564474; (NF stage 37 and 38, RNA in situ) PMID:22564474
- gpat4.L (glycerol-3-phosphate acyltransferase 4 L homeolog): (NF stage 37 and 38, RNA in situ) PMID:22564474; (NF stage 33 and 34, RNA in situ) PMID:22564474
- greb1.L (growth regulating estrogen receptor binding 1 L homeolog): (NF stage 28 to 52, RNA in situ) PMID:21282601
- grem1.L: (NF stage 37 and 38, RNA in situ) PMID:9660951; (NF stage 27, RNA in situ) PMID:9660951; 8 more
- gskip.L: (NF stage 32, RNA in situ) PMID:24155242
- gss.L: (adult frog stage, RNA in situ) PMID:7916638
- hace1.L: (NF stage 28 to 40, RNA in situ) PMID:27653971; (NF stage 28 to 42, RNA in situ) PMID:27653971
- hapln3.L: (NF stage 33 and 34, RNA in situ) PMID:18486123
- has3.S: (NF stage 37 and 38, RNA in situ) PMID:15053979
- hes4.S: (NF stage 26 to 28, RNA in situ) PMID:11703945; (NF stage 33 and 34, RNA in situ) PMID:23342169; 1 more
- hes5.6.L: (NF stage 28, RNA in situ) PMID:12558606; (NF stage 29 and 30, RNA in situ) PMID:9831640
- hexim1.L: (NF stage 26 to 32, RNA in situ) PMID:28634230
- hey1.S: (NF stage 32, RNA in situ) PMID:21205791; (NF stage 35 and 36, RNA in situ) PMID:21205791; 2 more
- hif1a.L: (NF stage 23 to 33/34, RNA in situ) PMID:18303027; (NF stage 33 and 34, RNA in situ) PMID:18303027
- hipk1.L: (NF stage 25 to 35/36, RNA in situ) PMID:19183803; (NF stage 35 and 36, RNA in situ) PMID:19183803
- hltf.L: (NF stage 28 to 35/36, RNA in situ) PMID:14729263
- hmga2.L: (NF stage 32, RNA in situ) PMID:18425117
- hmgn1.L (high mobility group nucleosome binding domain 1 L homeolog): (NF stage 28, RNA in situ) PMID:18687117
- hmmr.L: (NF stage 32, RNA in situ) PMID:20044037
- hmox1.L: (NF stage 37 and 38, RNA in situ) PMID:21069826
- hnf1a.L: (NF stage 26, RNA in situ) PMID:27820600
- hnf1b.L: (NF stage 25, RNA in situ) PMID:25446030; (NF stage 48, RNA in situ) PMID:7524626; 14 more
- hnf4a.L: (NF stage 41 to 42, RNA in situ) PMID:30616715; (NF stage 26, RNA in situ) PMID:27820600
- hnf4a.S: (NF stage 37 and 38, RNA in situ) PMID:8808405
- hoxa1.L: (NF stage 29 and 30, RNA in situ) PMID:15930115
- hoxa11.S (homeobox A11 S homeolog): (NF stage 32, RNA in situ) PMID:11472855
- hoxa9.S: (NF stage 32, RNA in situ) PMID:11472855
- hoxb4.S: (NF stage 32, RNA in situ) PMID:21526205; (NF stage 31 to 32, RNA in situ) PMID:7813770
- hoxb7.S: (NF stage 32, RNA in situ) PMID:21526205
- hoxb8.L: (NF stage 32, RNA in situ) PMID:21526205
- hoxc6.S (homeobox C6 S homeolog): (NF stage 26, RNA in situ) PMID:15031117; (NF stage 33 and 34, RNA in situ) PMID:19235717
- hoxd10.L: (NF stage 32, RNA in situ) PMID:11472855
- hoxd8.L: (NF stage 33 and 34, RNA in situ) PMID:29478923; (NF stage 28, RNA in situ) PMID:29478923; 1 more
- hoxd9.S: (NF stage 20 to 32, RNA in situ) PMID:11472855; (NF stage 32, RNA in situ) PMID:11472855
- hprt1.L: (NF stage 24 to 33/34, RNA in situ) PMID:25403746
- hs6st1.S (heparan sulfate 6-O-sulfotransferase 1 S homeolog): (NF stage 28 to 33/34, RNA in situ) PMID:19059363
- hsd17b10.L: (NF stage 41, RNA in situ) PMID:20077426
- hsp90b1.L: (NF stage 12.5 to 32, RNA in situ) PMID:19793890
- hspa5.S: (NF stage 35 and 36, RNA in situ) PMID:25398881; (NF stage 28, RNA in situ) PMID:25398881
- hspa9.L: (NF stage 35 and 36, RNA in situ) PMID:26335666; (NF stage 37 and 38, RNA in situ) PMID:26335666; 1 more
- hspd1.S (heat shock protein family D (Hsp60) member 1 S homeolog): (NF stage 32, RNA in situ) PMID:18570684
- hyal2.L: (NF stage 28, RNA in situ) PMID:11804776
- id2.L: (NF stage 33 and 34, RNA in situ) PMID:14651922
- id4.S: (NF stage 33 and 34, RNA in situ) PMID:14651922; (NF stage 32, RNA in situ) PMID:14651922; 2 more
- idh2.L: (NF stage 29 and 30, RNA in situ) PMID:17651506
- idh2.S: (NF stage 29 and 30, RNA in situ) PMID:17651506
- ift88.S: (NF stage 35 and 36, RNA in situ) PMID:17521625
- igf1r.L: (NF stage 37 and 38, RNA in situ) PMID:24733901
- igf2.L (insulin like growth factor 2 L homeolog): (NF stage 37 and 38, RNA in situ) PMID:24733901; (NF stage 33 and 34, RNA in situ) PMID:24733901
- igf2bp3.L: (NF stage 33 and 34 to 35/36, RNA in situ) PMID:10525192; (NF stage 29 and 30 to 31, RNA in situ) PMID:10525193
- igfbp4.L (insulin like growth factor binding protein 4 L homeolog): (NF stage 37 and 38, RNA in situ) PMID:18528331; (NF stage 33 and 34, RNA in situ) PMID:18528331
- igfbpl1.L: (NF stage 31, RNA in situ) PMID:16894599; (NF stage 40 to 41, RNA in situ) PMID:16894599
- il6st.L: (NF stage 35 and 36 to 37/38, RNA in situ) PMID:30578761
- impact.L: (adult frog stage, RNA in situ) PMID:10066441
- ino80.L: (NF stage 28 to 35/36, RNA in situ) PMID:14729263
- ins.L: (NF stage 33 and 34, RNA in situ) PMID:24733901; (NF stage 37 and 38, RNA in situ) PMID:24733901
- insr.L: (NF stage 33 and 34, RNA in situ) PMID:24733901; (NF stage 37 and 38, RNA in situ) PMID:24733901; 1 more
- insrr.L: (NF stage 37 and 38, RNA in situ) PMID:24733901
- ints13.L: (NF stage 28, RNA in situ) PMID:36229431
- ipo5.L: (NF stage 29 and 30 to 44, RNA in situ) PMID:10906471
- ipo5.S: (late tailbud stage, RNA in situ) PMID:10906471
- irs1.L: (NF stage 32, RNA in situ) PMID:21574211
- irs1.S: (NF stage 37 and 38, RNA in situ) PMID:24733901
